Cell type: Lymphocyte cells, Skin
Species: Homo sapiens
Database: singleCellBase
Subtypes: Innate lymphoid cells (ILCs); Lymphocytes; T lymphocytes
Papers: Transcriptome landscape of myeloid cells in Human skin reveals diversity, rare populations and putative DC progenitors | Genome-wide transcriptome analysis of the STAT6-regulated genes in advanced- stage cutaneous T-cell lymphoma
Tissue: Skin

Markers, PMID 31836271 (2):
IL7R, LTB

Markers, PMID 31836271 (25):
ACAP1, ARHGDIB, CCL5, CD2, CD3D, CD48, CD52, CD69, CORO1A, CREM, CXCR4, CYTIP, DUSP2, DUSP4, IL32, LTB, PTPRC, RGCC, RGS1, RHOH, SAMSN1, SRGN, TRAC, TRBC1, TRBC2

Markers, PMID 31836271 (3):
- CD3D (CD3 delta subunit of T-cell receptor complex)
- CD79A (CD79a molecule)
- NKG7 (natural killer cell granule protein 7)

Markers, PMID 32438399 (1):
- CD3D (CD3 delta subunit of T-cell receptor complex)
